Organism: Homo sapiens
Source: miEAA, miRTarBase mature

microRNAs (29):
hsa-let-7b-5p, hsa-miR-147a, hsa-miR-155-5p, hsa-miR-16-5p, hsa-miR-186-3p, hsa-miR-19a-5p, hsa-miR-19b-1-5p, hsa-miR-19b-2-5p, hsa-miR-2052, hsa-miR-21-5p, hsa-miR-2113, hsa-miR-223-5p, hsa-miR-297, hsa-miR-31-5p, hsa-miR-3973, hsa-miR-4446-5p, hsa-miR-4455, hsa-miR-5010-3p, hsa-miR-511-3p, hsa-miR-520g-3p, hsa-miR-520h, hsa-miR-561-3p, hsa-miR-567, hsa-miR-574-5p, hsa-miR-6499-3p,
hsa-miR-6818-5p, hsa-miR-6867-5p, hsa-miR-8068, hsa-miR-9-3p

microRNA set: DMD
